Organism: Homo sapiens
Source: Harmonizome dataset DisGeNET Gene-Disease Associations
Set type: disease
Association: gene-disease associations curated from genetic association studies
Measurement: genetic association by data aggregation from genome-wide association and other genetic association studies

Genes (7):
CCND1, ERBB4, FGF3, MET, PDGFRA, TP53, VEGFA

Gene list: Liver Carcinosarcoma
Link: https://www.disgenet.org/browser/0/1/0/C2007076
